Organism: Danio rerio
Source: Alliance of Genome Resources curated wild-type expression
Aspect: zebrafish anatomy

Genes expressed here (1):
- anxa5b (annexin A5b): (Larval:Protruding-mouth, RNA in situ) PMID:22008465

Structure: visceral peritoneum
The part of peritoneum that is a serous membrane covers the external surfaces of most abdominal organs.
Identifier: ZFA:0005132
Parent terms: is a serous membrane; part of peritoneum
